mmu-miR-186-5p
Mus musculus, RegNetwork

Targets (826):
Acap2, Pan3, Entpd7, Efemp1, Amot, Bcl3, Srgap2, Lnpep, Pdik1l, Foxk2, Pabir2, Gtf3c2, Trip4, Lin54, Phf6, Ints2, Smad6, Sbno1, Trim24, Tardbp, Kansl1l, Reep3, Mier3, Arhgef9, Gcc1,
Pbx1, Stc1, Rbfox2, Eif2s2, Rnf169, Cacna1e, Gpcpd1, Hycc2, Pdzd2, Ube2b, Actg1, Myh7b, Il2, Dntt, Ficd, Ppp4r2, G6pc1, Calb1, Tent4a, Msrb3, Msi2, Pcdha5, Prdm1, Amer2, Gtse1,
Brd8dc, Insm1, Styk1, Trit1, Tbl1xr1, Slc35e4, Map3k2, Fabp1, Trp53inp1, Pcdha9, Phip, Oxsr1, Sipa1l3, Cfi, Tyw5, Tcerg1, Mex3a, Atp2b2, Larp4b, Tlcd4, Ppfibp1, Gfod1, Ube2k, Sos1, Rtl3,
Nalcn, Agbl2, Tpr, Usp19, Wtip, Rlim, Zfp608, Eif4e3, Slc7a11, Mapk1, Pla2g4a, Tia1, Serinc3, Hsd11b2, Arhgap26, Celf1, Pnn, Stpg2, Zmpste24, Ptges3, Ctsk, Irf4, B230219D22Rik, Rap2c, Snap91,
Galc, Tmtc1, Psmd11, Impg2, Ebf2, Olfm1, Dnajb9, Bcar3, Acbd5, Cadm2, Ube2r2, Spink5, Nck1, Rb1cc1, Pcdha2, Grb7, Icmt, Bbx, Far1, Rhoa, Zfp710, Slc22a23, Tnrc6b, Sox6, Hyou1,
Slc24a2, Cdc5l, Sh3d19, Rtraf, Zbtb41, Ppp1r9a, Csde1, Slk, Ubfd1, Smpd3, Fmn2, Mbnl1, Slc38a1, Adam23, Sox11, Pappa, Ankrd29, Tmed2, Bsph1, Luc7l3, Dnajc8, Pcdha10, Ncor1, Igsf11, Slc16a9,
Trappc3, Selenoi, Zbtb21, Palb2, Kcna1, Sall1, Nol4, Gria3, Ric3, Diras2, Rps6kb1, Foxn2, Phactr1, Gja6, Ldlrad3, D930048N14Rik, Naa15, Pcdha6, Ubr3, Phf21b, Pum1, Ermn, Mef2c, Krt10, Tmem100,
Cnot3, Nova1, Sucla2, Rbbp7, BC031353, Scamp5, Kcnd2, Ppip5k2, Pten, Trim33, Dcx, Mex3b, Ppp1cc, Dlc1, Camta1, Ccn4, Runx1t1, Satb1, Mpg, Tspan2, Hmgb2, Rab15, Ep300, Lrrc58, Crebrf,
Dad1, Pcdha12, Slc2a2, Atp6v1g1, Mmgt1, Klhl20, Tmem35a, Frem2, Plxnd1, Kmt5a, Gabra4, Kmt5b, Plaa, Fut9, Bmi1, Pxdc1, Aifm1, Anks1b, Otx1, Ncoa2, Sp1, Tulp4, E2f5, Khdrbs3, Tmod1,
Fzd10, Zpld1, Nr3c2, Ttpa, Lrrc39, H2-Q6, Me3, Usp17lc, Wdr11, Tfap2b, Zfp788, Chd9, Cdk9, Pin1, Bcl11b, Tmem161b, Prkar2b, Rs1, Mapk6, Hnrnph1, Psg29, Riok1, Zbtb7a, App, Plb1,
Plekha1, Lce3a, Pakap, Gkap1, Exosc8, Csnk2a1, Arid1b, Ddx3x, Capza1, AF529169, Fut8, Ranbp3l, Lpl, Lsamp, Gng12, Cxcl13, Pcdha11, Lsm1, Armh4, Kansl1, Bahd1, Sugt1, Tsc22d2, Ddx42, Pard3b,
Slc1a3, Pak5, Slc23a2, Dcbld2, Appl1, Zeb1, Zfp511, Ran, Pik3ca, Zmat3, Mbd1, Map2, Zfp655, Mcfd2, Fem1b, Kcna4, Otud4, Cldn1, Tsg101, Eif5b, Fzd3, Pabpc1, Fam124b, Lin28a, Nfat5,
Slco6d1, Panx3, Fgf12, Ube3a, Bex4, Klf8, D030056L22Rik, Rsrc2, Pa2g4, Pcdha1, Tmbim6, 2010106E10Rik, Mxi1, Blvrb, Pola2, Ube2t, Gpbp1l1, Hspa8, Jag1, Arih1, Rcor1, Slco5a1, Atl2, Plekhb1, Edil3,
Gdf6, BC028528, Dlg1, Rab6a, Eda, Trappc8, Bace1, Psme3, Trip12, Cadm1, Phactr3, Srpk2, Zfhx4, Btbd3, Psg21, Hivep2, Eri1, Mbnl2, Atrx, Amotl1, Rufy3, Ogt, Mmab, Palmd, Eif2a,
Sec62, Bag4, Cd63, Csrnp2, Tcf12, Dpp9, Clcn3, Opcml, Ppm1g, Mrpl3, Rab21, Gcnt2, Lrba, Rnf2, Ryk, Zfyve16, Prdx6, Epc1, Lhx2, Hcrtr2, Slc68a2, Tmod2, Samtor, Mtf2, Usp25,
Lpgat1, Dnm3, Tgfbr2, Rap2a, Nck2, Zfand3, Psrc1, Rab32, Necap1, Hunk, Zzz3, Gabpb1, Foxp1, Frmd4a, Hnrnpd, Il13ra1, Arfgef2, Kcnj3, Igf1, Coxfa4l3, Epn2, Map4k3, Rsrp1, Crk, Foxd3,
Cxxc5, Xiap, Zc3h11a, Sp3, Pfkfb4, Kmt2c, Spin4, Scml2, Psd3, Eif4e, Hoxd3os1, Ahcyl1, Klf10, Tspan7, Tbc1d12, Vwc2l, Togaram2, Ubr2, Ino80d, Ulk2, Rab27b, Elapor2, Ctnnd1, Pds5b, Zfp800,
Mtf1, Lypd6, 2310057M21Rik, Phc1, Dmd, Avpr1a, Chic1, Pik3r3, Zfp385a, Wdr44, Csmd1, Orc4, Arl15, Stag2, Gopc, Nfib, Rnf34, Kctd3, Chrd, Erich3, Snx27, Itga6, Mrs2, Il36rn, Klhl31,
Zfp711, Zdbf2, Peli1, Tax1bp1, Trabd2b, Kdelr1, Galnt13, Fsip1, Fmn1, Mier1, Scn3b, Zbtb39, Kcnc2, Gpr173, Rerg, Suz12, 5430402E10Rik, Zfp503, Gxylt2, Bloc1s6, Nlrp3, Parg, Rragd, Cntnap1, B3galt1,
Ppp2r5c, Actr2, Shoc2, Ctdspl2, Traf3ip2, Nek1, Kazn, Crtc2, Dmac1, Fnip2, Zfp654, Zbtb20, Pcdha3, Cop1, Reps2, Gucy2f, Tfg, Apbb2, Senp6, Hnrnpu, Cul5, Cept1, Kpna1, Rbm26, Trim67,
Sqle, Stat4, Arhgap11a, Dph2, Prpf4b, Matr3, Mpped2, Maco1, Kat6a, Mitf, Sh3rf1, Camk2b, Mtpn, Cdc27, Dusp7, Negr1, Lats2, Ppwd1, Rbm47, Nr1d2, Ccnd2, Pcdh15, Pcdhac1, Eed, Wnt7a,
Sh3glb1, Avl9, Cdh11, Foxg1, Trps1, Sgpp1, Crebzf, Npas3, Iqcm, Ppig, Bcap29, Abcc1, Lamp2, Ctnnd2, Cdkl4, Cltc, Lhfpl2, Ttc14, Bmpr1a, Pcf11, Terb2, Srsf3, Mospd1, Ankib1, Bach1,
Arl6, Pabpc2, Zmym2, Fgf4, Gad2, Prkca, Vcf1, Treml1, Fam241a, Wasl, Man1a2, 1700102P08Rik, Jcad, Col3a1, Hebp1, Atl1, Gid4, Rnf11, Itga3, Atxn7l3b, Map4, Pkig, Brinp2, Arf6, Aebp2,
Vkorc1l1, Ppm1b, Scai, Nasp, Plppr5, Slc30a1, Septin8, Mars2, Dennd5b, Cetn2, Scn8a, Usp10, Pcca, Khdc4, Ssb, Cpeb3, Myt1, Nup93, Patj, Nhsl2, Cabs1, Tfcp2l1, Ppfia2, Add1, Fcho1,
Mageb4, Eaf1, Btf3, Sat1, Sort1, Arpp21, Lratd1, Slc17a8, Zfp275, Aplp2, Mapkap1, Dlg5, Pcdha4, Tob1, Sp8, Wipf1, Cdk14, Pcdh17, Gabpb2, Cask, Cldn34b2, Stk17b, Rlig1, Zc3h18, Vcan,
Tbcel, Dcun1d3, Fndc3a, Stt3a, Snx30, Terf2, Sltm, BC051019, Slc4a7, A630012P03Rik, Ssr3, Ccdc88a, Spry4, Yipf4, Cdc42, Tbc1d15, Mindy2, Fndc3b, Zfp280c, Syncrip, Qtman, Pcdha8, C77370, Ablim1, Fas,
Pcnx1, Rabgap1l, Zkscan1, Celf3, Sertad2, Bach2, Ctbp2, Mpp3, Tmem201, Igf2bp2, Maml2, Mreg, Col8a1, Dgkb, Pcdha7, Rprd2, Dek, Lrch2, Rc3h2, Qdpr, Tbk1, Dennd2d, Xkr4, Camsap2, Pid1,
Ext1, Cramp1, Sestd1, Exo5, Xpot, Sult1c2, Ahsa2, Rnf170, Hsd17b6, Hesx1, Ankrd12, Rcan3, Rnf181, Eif3a, Plch1, Spmip8, Nog, Rbmx2, Mtmr9, Nup98, P2rx7, Bicd2, Eif5a2, Zfp36l2, Grpr,
Yes1, Hnmt, Gosr1, Dcaf8, Fam193b, Pcdh10, Jph3, Krt27, Ralbp1, Mllt6, Rpp30, Syt11, Slc4a11, Cblb, Cmya5, Pdgfc, Ypel1, Tut4, Morc2a, Epc2, Eif2d, Arid2, Canx, Septin11, Fbxo33,
Npr3, Osbpl8, Slc7a2, Aph1a, Nf1, Myt1l, Ywhae, Nsd1, Usp48, Cnot6l, Fam120c, Frmd4b, Eif1b, Pcdhac2, Foxd1, Hnrnpm, G3bp2, Agtr2, Rbm25, Cep170, Pdcd10, Acsl4, Psph, Adgrf1, Mccc2,
Aftph, Mllt3, Syap1, Ephb1, Elavl2, Cbx5, Il21, Zfp831, Desi2, Ciao2a, Trp53bp1, Yy1, Spsb1, Ank3, Septin7, Foxj3, Hspa12a, Jade2, Cenpo, Zfp644, Kpna6, Plp1, Elavl4, Nup153, Riok3,
Hook3, Sp4, Ubqln2, Dbc1, Gpbp1, Rsbn1l, Prpf39, Zfp148, Plppr4, Col4a5, Invs, Ro60, Tgfbr1, Rbfox1, Klhl2, Bex1, Tent4b, Zfp36l1, Ptgs1, Utp4, Mga, Rc3h1, Hey1, Igdcc4, Zfp329,
Orc5, Igf1r, Rnf138, Bltp3b, Cps1, Lhx9, Erc2, Hcfc1r1, Rev1, Garre1, Klhl10, Ppm1e, Fbxl5, Rpgrip1l, Cmss1, Pls3, Resp18, Mettl9, Tmem33, Cntnap2, C80913, Csnk1a1, Tmem260, Gria2, Necab1,
Fam78b
